decubitus ulcer
Rattus norvegicus, Rat Genome Database disease ontology annotations

A chronic ulcer of skin where the ulcer is an ulceration of tissue deprived of adequate blood supply by prolonged pressure.

Identifier: DOID:8717
Synonyms: Bedsore; bed sore; Bedsores; bed sores; decubitus (pressure) ulcer; decubitus ulcer any site
Parent terms: is a chronic ulcer of skin
Evidence codes: IEP expression pattern; ISO sequence orthology

Genes annotated directly (5):
- Fgf2 (fibroblast growth factor 2): IEP PMID:23740668
- Hif1a (hypoxia inducible factor 1 subunit alpha): IEP PMID:20223667
- Il10 (interleukin 10): IEP PMID:26177082
- Kdr (kinase insert domain receptor): ISO PMID:12692851
- Vegfa (vascular endothelial growth factor A): IEP PMID:23740668; ISO PMID:12692851
